Organism: Homo sapiens
Source: Harmonizome dataset Pathway Commons Protein-Protein Interactions
Set type: interacting protein
Association: protein-protein associations from low-throughput or high-throughput protein-protein interaction data
Measurement: association by data aggregation

Genes (4):
TAC4, TAC1, GPRASP1, TAC3

Set: TACR2
tachykinin receptor 2. This gene belongs to a family of genes that function as receptors for tachykinins. Receptor affinities are specified by variations in the 5'-end of the sequence. The receptors belonging to this family are characterized by interactions with G proteins and 7 hydrophobic transmembrane regions. This gene encodes the receptor for the tachykinin neuropeptide substance K, also referred to as neurokinin A. [provided by RefSeq, Jul 2008] (NCBI Entrez Gene Database, 6865)
Link: http://www.ncbi.nlm.nih.gov/gene/6865
